# Coloboma of eyelid

Organism: Homo sapiens
Source: Orphanet rare diseases and associated genes

A rare, genetic, developmental defect of the eye characterized by a uni- or bilateral, symmetrical or asymmetrical, partial or full thickness defect of the superior or inferior eyelid margin, ranging in size from a small notch to complete absence of the entire lid, typically located on the medial to lateral third of the eyelid, resulting in an unprotected cornea and thus possibly leading to exposure keratopathy and vision impairment. It may occur isolated, be associated with other ocular defects or be part of a craniofacial syndrome, such as Treacher-Collins or Goldenhar syndrome.

Associated genes (4):
- ABCB6 (ATP binding cassette subfamily B member 6 (LAN blood group)): disease-causing germline mutation(s), PMID:22226084
- FZD5 (frizzled class receptor 5): disease-causing germline mutation(s) (gain of function), PMID:26908622
- PAX6 (paired box 6): disease-causing germline mutation(s), PMID:12721955 PMID:16604056
- SALL2 (spalt like transcription factor 2): disease-causing germline mutation(s) (loss of function), PMID:24412933

Identifier: ORPHA:98946
Parent terms: is a Eyelid border anomaly
